POU1F1 (mouse)
Mus musculus, Enrichr library TRANSFAC and JASPAR PWMs

Set type: genes with a predicted binding motif of a transcription factor near the promoter
Resource: http://jaspar.genereg.net/html/DOWNLOAD/

Genes (1754):
Marchf11, 1110034A24RIK, 1110065P20Rik, 1600014C10Rik, 1810065E05Rik, 2310030G06Rik, 4833439L19Rik, 4921517D22Rik, 4930544D05Rik, 4930579G24Rik, 6820408C15Rik, Marchf9, 9530002B09Rik, 9930012K11Rik, A1bg, Aamdc, Aard, Abat, Abca7, Abcb1a, Abcb8, Abhd16a, Ace2, Ackr1, Ackr5,
Aco2, Acot6, Acot8, Acp2, Acr, Acsbg1, Acsm3, Acss2, Actl6b, Actn2, Actrt3, Acvr1, Acvr1b, Acvr1c, Adam1a, Adam20, Adam21, Adam25, Adam6a, Adam6b, Adamts12, Adamts8, Adcy2, Adcy8, Add3,
Adm2, Ado, Adrb1, Adss1, Afm, Aftph, Agbl4, Agpat3, Ahcy, AI413582, AI607873, Aip, Ak8, Akap1, Akap5, Akr1c14, Akr1e1, Akt2, Aktip, Alas1, Alpl, Alx1, Amt, Amy2a5, Anapc10,
Angptl4, Ank1, Ankfy1, Ankhd1, Ankk1, Ankrd24, Ankrd29, Ankrd48, Ankrd60, Anks6, Anxa6, Ap1g2, Ap1s1, Ap1s3, Apmap, Apol11b, Aqp2, Aqp4, Araf, Areg, Arf2, Arf3, Arfgef3, Arhgap15, Arhgap21,
Arhgap28, Arhgap33, Arhgap36, Arhgef11, Arl14epl, Arl6ip6, Arln, Armc8, Arpp19, Asb17, Ass1, Atcay, Atf5, Atg9b, Atl1, Atl2, Atl3, Atmin, Atp10d, Atp1a3, Atp6ap1l, Atp6v0b, Atp6v1g1, Atp6v1g2, Atrn,
Rad54l, Atxn10, Axin1, Azgp1, B3gnt8, Baiap2, Barhl2, Baz1b, BC003965, BC017643, BC031353, BC032203, BC048546, BC048679, BC056474, BC066135, BC089597, BC147527, Bcl11a, Bcl2l11, Bend4, Best3, Bfsp1, Bhmt, Bicd1,
Bloc1s6, Bmp1, Bmp10, Borcs5, Bphl, Brms1l, Brpf1, Btbd6, Btnl2, Bub1, Bub1b, Bzw1, C1qtnf1, C1qtnf3, C1qtnf7, C2cd3, C77370, C87977, Ca2, Cabp2, Cabp5, Cacfd1, Cacna1d, Cacna1f, Cacna1i,
Cacnb1, Cacnb3, Cacul1, Cadm1, Cadm4, Calcrl, Calr3, Camk2g, Camkk2, Capg, Capn10, Capn5, Cars1, Casp8ap2, Catsperb, Catspere2, Cbfa2t3, Cbx7, Cc2d2a, Ccar2, Ccdc106, Ccdc121rt3, Ccdc125, Ccdc126, Ccdc127,
Ccdc142, Ccdc22, Ccdc24, Ccdc70, Ccdc83, Ccdc92, Ccin, Ccnd3, Ccnl2, Ccnt1, Ccr6, Cct4, Cd101, Cd209b, Cd22, Cd276, Cd300lf, Cd44, Cd48, Cd96, Cda, Cdc34, Cdc42ep1, Cdc50a, Cdc6,
Cdh16, Cdh18, Cdkn1a, Cdv3, Ceacam1, Ceacam2, Ceacam9, Cebpb, Celf2, Cend1, Cenpe, Cenpu, Cer1, Cers2, Ces1b, Ces1d, Ces2a, Ces4a, Cfap221, Cfap58, Cfap68, Cfap77, Cfap97d1, Cfc1, Cfd,
Cflar, Chad, Champ1, Chd9, Chmp1a, Chmp3, Chmp4c, Chmp7, Chpf, Chrna5, Chst15, Chst9, Chtf18, Cib1, Cimip3, Cimip5, Cinp, Cisd2, Ciz1, Cklf, Ckmt2, Cks1brt, Clcnka, Cldn10, Cldn12,
Cldn14, Cldn18, Cldn24, Clec12b, Clec2h, Clec4a3, Clic5, Clip4, Clmb, Cln8, Clpp, Clps, Clpsl2, Cmtm2a, Cmtm2b, Cmtm5, Cnga4, Cnih4, Cnn1, Cnnm4, Cnot12, Cnot3, Cnot4, Cnpy4, Cntn5,
Cntnap4, Coa8, Cobll1, Col15a1, Col18a1, Col4a4, Col6a6, Copa, Coq10a, Coro6, Cox14, Cox7a2, Cp, Cplx2, Cpne6, Cpsf4l, Crb3, Crebbp, Crim1, Crip3, Crispld2, Crmp1, Crtc1, Crx, Crygs,
Csf2, Csf2rb2, Csk, Cst12, Cst8, Csta3, Cstf1, Ctdp1, Ctdsp2, Ctnna1, Ctns, Cts3, Cubn, Cul5, Cuta, Cx3cl1, Cyb561, Cyb5b, Cyfip1, Cygb, Cyp2a12, Cyp2a22, Cyp2c55, Cyp2d12, Cyp2d26,
Cyp3a11, Cyp3a59, Cyp4a31, Cyp4a32, Cyp4b1, Cyp4f17, Cyp4f18, Cyp4f37, Cyria, Cyth1, D6Ertd527e, D930020B18Rik, Daam1, Dbnl, Dbpht2, Dbr1, Dcbld2, Dcps, Ddhd2, Ddi2, Ddx17, Ddx52, Defa17, Defa22, Defa23,
Defa30, Defa40, Defb30, Defb4, Defb45, Defb48, Defb51, Dennd2b, Dennd2d, Dennd3, Deup1, Dgki, Dgkk, Dio2, Dipk1c, Dis3l, Dkk3, Dlgap1, Dlgap4, Dlx1, Dmap1, Dmp1, Dmpk, Dmrt2, Dmrtc1c1,
Dmrtc1c2, Dmwd, Dnah8, Dnajb6, Dnajc16, Dnajc5, Dnajc7, Dntt, Dok2, Dok7, Dph1, Dpm2, Dpm3, Dpp4, Dpp6, Dpp7, Dpp9, Dram1, Drc3, Drd1, Dscam, Dthd1, Dusp15, Dusp23, Dusp3,
Dync2h1, Dync2li1, Dysf, E2f1, E2f5, E2f7, E4f1, Ebf1, Echdc3, Eci2, Eci3, Ecm1, Edc4, Efcab10, Efcab11, Efna5, Eftud2, EGAM-1C, Egln1, Ehbp1l1, Eif2b1, Eif2d, Eif3e, Eif4ebp1, Elf5,
Eln, Elob, Eloc, Elovl6, Elp4, Elp5, Emcn, Emp3, Eng, Entpd8, Eny2, Ep300, Epm2aip1, Eral1, Ercc1, Ercc6l, Ercc6l2, Erich2, Esd, Esp8, Etl4, Evi2a, Evx2, Exoc3, Exosc7,
Ext1, Eya4, F2r, F830016B08Rik, Faap20, Faf2, Faim2, Fam107b, Fam124b, Fam133b, Fam174c, Fam184a, Fam187b, Fam193b, Fam240a, Fam241a, Fam24a, Fam24b, Fam3d, Fam47e, Fam53a, Fam53b, Fam76a, Fam98a, Fancd2os,
Fanci, Far2, Fbxl13, Fbxl9, Fbxo2, Fbxo31, Fbxo45, Fbxo5, Fbxo7, Fcer2a, Fcgr3, Fen1, Fer, Fermt1, Fermt2, Fermt3, Fev, Fga, Fgd1, Fgf14, Fgr, Fh1, Fibcd1, Fkbp8, Fktn,
Flacc1, Fmr1nb, Fn1, Fnd3c2, Fndc3a, Folh1, Foxl3, Foxp1, Foxp2, Fpr3, Frmd5, Frmd7, Frrs1, Fthl17d, Fthl17e, Fuca2, FUT10, Fxyd4, G6pdx, Gabpb2, Gabra2, Gabrg2, Galnt1, Ganab, Garin2,
Garin3, Garin5b, Garnl3, Gas7, Gata2, Gata5, Gatad2a, Gatb, Gatm, Gdf2, Gdf3, Gdpd2, Gem, Gemin6, Gfra3, Gfra4, Ghrh, Gipc2, Git1, Gjb3, Gjc1, Gjc2, Gjc3, Gk2, Gkn3,
Glb1l2, Glb1l3, Glt1d1, Gm10406, Gm11545, Gm11992, Gm12171, Gm14092, Gm14137, Gm16405, Gm16430, Gm2030, Gm3336, Gm381, Gm4297, Gm5142, Gm5168, Gm5347, Gm5934, Gm5935, Gm5938, Gm6121, Gm7073, Gm7616, Gm8267,
Gm8369, Gm8817, Gm9376, Gmfb, Gmfg, Gml, Gmppa, Gnas, Gnb1l, Gnb4, Gng13, Gngt2, Golga7b, Got1l1, Gpc6, Gpd1, Gpi1, Gpkow, Gpm6b, Gpr137b, Gpr149, Gpr158, Gpr174, Gpr176, Gpr18,
Gpr19, Gpr27, Gpr65, Gpr87, Gprasp3, Gprin2, Gpsm2, Gria4, Grik5, Grin2d, Grin3b, Grm3, Grm6, Grm8, Grtp1, Gtf2f2, Gtf2h1, Gtf2ird2, Gtpbp3, Gucy1b1, Guk1, Gys1, H1f7, H1f8, H2-M5,
H2-T22, H2-T27, H2az1, H2bc27, H2bw2, H3f3b, H4c1, H4c16, Haao, Habp4, Hacd3, Hagh, Hal, Haus3, Hba-x, Hcar1, Hcn1, Hdac10, Hdac7, Heatr1, Helz, Hephl1, Hexa, Hexd, Hey1,
Hgsnat, Hhipl2, Hif3a, Hint1, Hmcn1, Hmg20b, Hmga2, Hmox1, Hnrnpa1, Hnrnpab, Hnrnpf, Hnrnpm, Hoga1, Homer2, Hook3, Hoxb4, Hoxb7, Hoxc10, Hoxc6, Hoxc8, Hoxd1, Hoxd12, Hpf1, Hsd3b7, Hspa4,
Hspa4l, Htr1a, Htr1d, Hydin, Dap, Ide, Ifih1, Ifit3, Ifit3b, Ifitm2, Ifngr2, Ift122, Igfbp1, Igsf1, Igsf8, Igsf9b, Iigp1c, Ikbkg, Ikzf2, Ikzf4, Il10rb, Il11ra1, Il15, Il17c, Il17f,
Il19, Il27, Il2ra, Il31, Il33, Il4i1b, Ildr2, Inka1, Ino80, Ino80c, Inpp1, Inpp5f, Insc, Ints8, Iqgap2, Iqsec1, Irf3, Isg20, Isl1, Isl2, Isy1, Itga9, Itgad, Itgb2l, Itih2,
Itpa, Itpr2, Itsn1, Itsn2, Ivd, Jazf1, Jmjd1c, Jpt2, Kap, Kat7, Katnb1, Kcna6, Kcng2, Kcng3, Kcnh4, Kcnj12, Kcnj5, Kcnq2, Kcns3, Kcnt1, Kctd9, Kdm2b, Kdm6b, Keg1, Kel,
Khnyn, Kifc3, Klf15, Klhdc8a, Klhl21, Klhl3, Klk6, Klra17, Klri1, Kmt5b, Krt39, Krt82, Krtap1-3, Krtap15-1, Krtap4-22, Krtap4-25, Krtap4-9, Krtdap, Lair1, Lamp5, Larp1, Larp4b, Lax1, Layn, Lbhd2,
Ldb2, Ldlrad3, Lekr1, Lemd1, Leng1, Lgals3bp, Lgi2, Lhfpl2, Limch1, Lin54, Lin7c, Litaf, Lix1l, Lman1l, Lmna, Lmo2, Lmo4, LOC100040160, Lonrf2, Lpar1, Lpcat3, Lpp, Lrfn4, Lrguk, Lrp4,
Lrrc32, Lrrc36, Lrrc3b, Lrriq3, Lrrn2, Lsm2, Lsm6, Ltc4s, Ltk, Ltv1, Ly6c2, Ly6g6f, Ly6h, Ly6m, Lypd8l, Lyrm9, Lyve1, Lyz3, Lzic, Mab21l3, Madd, Mafk, Mageb11, Mageb4, Mageb6b1,
Magec2, Majin, Maml3, Man2a1, Man2b1, Map3k9, Map4k3, Map6d1, Mapk8ip1, Mapk8ip3, Mapre1, Mark2, Mat2b, Mcat, Mcf2l, Mchr1, Mcm2, Mcm3, Mcoln1, Mcts1, Mdh1b, Mdn1, Meak7, Mecr, Med17,
Med19, Med26, Mettl27, Mettl4, Mettl8, Mfap4, Mfhas1, Mfsd6l, Mgrn1, Mif, Mink1, Mki67, Mllt3, Mlx, Mmab, Mmp27, Mns1, Morf4l2, Mov10, Mpdz, Mpp2, Mrm2, Mroh1, Mrpl12, Mrpl46,
Mrpl53, Mrps10, Mrps28, Mrs2, Mms19, Ms4a20, Msantd1, Msl1, Mt2, Mtcl3, Mterf4, Mthfd1l, Mtmr1, Mtr, Mtres1, Muc20, Mybl1, Mybl2, Mydgf, Myh4, Mynn, Myo1c, Myo1f, Myoz3, Mypn,
Nacad, Nae1, Naf1, Nags, Naip2, Nasp, Ncapd2, Ncf1, Nck2, Nckap5, Ndfip2, Ndufa7, Ndufs2, Ndufs5, Ndufv3, Neil3, Nek3, Nek5, Neurl1b, Neurod2, Neurog1, Neurog2, Nf1, Nfia, Nfic,
Nfxl1, Nhlrc4, Niban2, Nif3l1, Nip7, Nipa2, Nipsnap3b, Nkg7, Nkiras2, Nme5, Nme9, Noct, Nop56, Nop58, Nos1ap, Npb, Cnp, Nptn, Nr4a3, Sf1, Nr6a1, Nrep, Nrxn3, Nt5c2, Nt5el,
Ntm, Ntn5, Ntng1, Ntrk1, Nucb1, Nudcd1, Nudcd3, Nudt18, Nup153, Nup205, Nup214, Nup88, Nwd1, Nxf1, Nxnl2, Oas1b, Oas1c, Oasl2, Obi1, Ocstamp, Ofcc1, Olfm3, Or10ab4, Or10d1, Or10d1c,
Or10d5, Or10g9b, Or10v5, Or11g1, Or11j4, Or11q2, Or12d2, Or12e13, Or13c7b, Or13l2, Or14a259, Or14j8, Or1ad1, Or1e1c, Or2a25, Or2a51, Or2ab1, Or2ag17, Or2ag2, Or2ak5, Or2at1, Or2at4, Or2f1, Or2k2, Or2r2,
Or2t29, Or2t47, Or2t48, Or2w25, Or2y6, Or2z2, Or3a4, Or4b1b, Or4c1, Or4c15, Or4c3, Or4d10b, Or4d2, Or4f15, Or4f4b, Or4f53, Or4f59, Or4g16, Or4k15, Or4p22, Or4x11, Or51a5, Or51e2, Or51k2, Or51v14,
Or52b3, Or52d3, Or52h7, Or52n5, Or56a5, Or56b34, Or5ak20, Or5b106, Or5b109, Or5b117, Or5b120, Or5c1, Or5d40, Or5d43, Or5p68, Or5p81, Or5w20, Or6b3, Or6c1b, Or6c202, Or6c210, Or6c219, Or6c8, Or7a35, Or7a37,
Or7e176, Or7g17, Or7g34, Or8b1, Or8b38, Or8b43, Or8b44, Or8b50, Or8b51, Or8c9, Or8d2b, Or8g18, Or8g28, Or8s8, Or8u9, Or9m1, Orc4, Osbpl5, Otud1, Otud7b, Otx1, P2ry10b, P2ry14, Pa2g4, Pacc1,
Pacs2, Pacsin1, Pacsin2, Pacsin3, Padi6, Paip2b, Pak1ip1, Pak6, Pals1, Pard3, Pard6a, Parp3, Parp8, Pars2, Pate11, Pate4, Pate5, Pcdh20, Pcdhb20, Pcdhga3, Pcgf2, Pcnx2, Pcsk9, Pcyt1a, Pcyt1b,
Pdcd1, Pde2a, Pde6g, Pde7b, Pdf, Pdhx, Pdia6, Pdik1l, Pdlim1, Pdlim5, Pdp2, Peg10, Pex6, Pfdn2, Pfn1, Pgap4, Pgghg, Pgk2, Phactr2, Phf11, Phf14, Phka1, Phlpp1, Phtf2, Pias2,
Pidd1, Piezo2, Pik3r5, Pip5kl1, Pitpnm1, Pitx1, Pitx2, Pkn1, Pkn3, Pla2g4b, Pla2g4c, Pla2g4f, Plac8, Plcb4, Plec, Plekhf1, Plekhg1, Plekhg5, Plekhs1, Plscr1l1, Plscr3, Plvap, Pmp2, Poc1a, Pola2,
Pold3, Pole, Poli, Poln, Polr2e, Polr2l, Polr3k, Pot1b, Pou2f2, Ppargc1b, Ppdpf, Ppfia3, Ppig, Ppip5k1, Ppm1b, Ppm1h, Ppme1, Ppp1cc, Ppp1r1c, Ppp1r35, Ppp1r9a, Ppp2r2c, Ppp4r3b, Ppp5c, Prag1,
Pramel17, Pramel26, Pramel57, Prcd, Prdm15, Prdm5, Prdx6, Preb, Prelid1, Prep, Prickle1, Prickle2, Prickle3, Prkag1, Prkce, Prl2c3, Prl7b1, Prl8a8, Prmt3, Prodh, Pros1, Prpf18, Prpsap2, Prr16, Prrg1,
Prss1, Prss22, Prss37, Prss45, Prss53, Prune2, Prxl2c, Psmb8, Psmd9, Psmg1, Psmg3, Ptgdr2, Ptk2, Ptp4a2, Ptpn9, Ptprd, Puf60, Pxmp2, Qtman, Rab11fip4, Rab39a, Rab42, Rab43, Rab44, Rab8a,
Rab8b, Rabgef1, Rac2, Rad51ap2, Rai14, Rai2, Ralyl, Ran, Rap2c, Rapgef3, Rapgef4, Rapgef5, Rara, Rarres2, Rasgef1a, Rasgef1b, Rasl12, Rbck1, Rbm12b2, Rbm3, Rbm45, Rbm48, Rbmx, Rbpms, Rcc1,
Rchy1, Rcsd1, Rdh1, Rdh5, Rdh7, Rem2, Rep15, Resp18, Retnlb, Rflnb, Rfpl4b, Rfx3, Rgl1, Rgs12, Rgs20, Rgs5, Rhof, Rhoj, Rhot2, Rhox3a, Rhox3g, Rhox4a, Rhox4c, Rhox7a, Rilpl2,
Rims4, Rnasek, Rnf11, Rnf123, Rnf214, Rnf24, Rnf26, Rnls, Rnpep, Romo1, Rp2, Rpa1, Rpain, Rpf1, Rpgr, Rpl22l1, Rpl36a, Rplp2, Rpn1, Rpn2, Rpp21, Rps10, Rps28, Rpusd1, Rrp9,
Rs1, Rsf1, Rsph3a, Rsrp1, Rtel1, Rtkn, Rtl1, Rtl8c, Rtn4rl2, Rttn, Rusc1, Rxfp1, Rxra, Rxrg, Rybp, S100a1, S100a9, Samd4, Sarm1, Sbf2, Scd2, Scg2, Scg3, Scg5, Scly,
Scn3b, Scn8a, Scnm1, Sdad1, Sdk1, Sec14l1, Sec22c, Sec61g, Selenoo, Sema3f, Sema4a, Sema4b, Semg1, Senp7, Sepsecs, Serinc4, Serpina10, Serpina1f, Serpinb2, Serpinc1, Sesn1, Sfmbt2, Sftpa1, Sgca, Sgk3,
Sgo2a, Sgsm1, Sh3bgrl2, Sh3bp1, Sh3bp5l, Sh3tc1, Shisa2, Shprh, Siglece, Siglecl2, Sipa1l1, Sirpb1a, Sirpb1b, Sirt6, Skor1, Slc10a4, Slc12a7, Slc12a8, Slc14a1, Slc14a2, Slc15a5, Slc17a2, Slc17a3, Dda1, Gda,
Slc25a18, Slc25a25, Slc25a28, Slc25a33, Slc25a44, Slc27a3, Slc27a4, Slc35c1, Slc35g2, Slc38a10, Slc38a4, Slc39a10, Slc39a14, Slc41a1, Slc5a12, Slc67a1, Slc6a1, Slc6a8, Slc7a8, Slc8b1, Slc9a8, Slk, Slx, Slx4ip, Smagp,
Smc1b, Smco2, Smtn, Sncg, Snx16, Snx17, Son, Sowahb, Sox18, Spaca6, Spaca9, Spart, Spata22, Spata31d1b, Spata31e5, Spata32, Spdye4a, Speer2, Speer4d, Speer4f1, Spint1, Spmip6, Spry4, Sptssa, Srprb,
Srpx, Srpx2, Srrt, Ssc5d, Sspn, Ssr1, Ssxb13, St6gal1, Stc2, Steap3, Stfa2, Stfa2l1, Stfa3, Stk25, Stox2, Strn4, Stx12, Stx16, Stx1b, Stx3, Sult1c1, Sult1e1, Sumo2, Supt16, Supt6,
Sva, Svil, Syt15, Syt3, Taar7d, Taar7e, Taar9, Tac2, Taf6, Tagln2, Tank, Tapbpl, Tapt1, Tarm1, Tas2r105, Tas2r114, Tas2r119, Tas2r139, Tbc1d20, Tbc1d7, Tbc1d8, Tcaf2, Tcf20, Tcf3, Tchp,
Tcl1b4, Tcstv1a, Tdp1, Tdrd6, Tekt2, Tenm4, Tet2, Tex101, Tex264, Tex28, Tex47, Tex50, Tfap2c, Tfdp2, Tfeb, Tgm1, Tgm4, Thrsp, Tiam2, Timeless, Timm22, Tjap1, Tjp2, Tk2, Tktl2,
Tlcd3b, Tll1, Tln2, Tlr13, Tlr2, Tmc4, Tmc6, Tmc7, Tmc8, Tmco5a, Tmem101, Tmem11, Tmem117, Tmem132e, Tmem141, Tmem161b, Tmem164, Tmem174, Tmem183a, Tmem184b, Tmem208, Tmem260, Tmem270, Tmem59, Tmem60,
Tmem63b, Tmem89, Tmem97, Tmprss11a, Tmprss11g, Tmprss3, Tmt1a, Tmtc2, Tmx2, Tnfaip8, Tnfaip8l2, Tnfaip8l3, Tnfrsf4, Tnfsf14, Tnip3, Tnmd, Tob2, Tom1l1, Tomm20l, Tomm40, Tor1aip2, Tor4a, Tpcn1, Tpd52l1, Tpgs2,
Tph1, Tpsb2, Tpx2, Trafd1, Tram2, Trarg1, Trex2, Trim12a, Trim12c, Trim13, Trim2, Trim21, Trim36, Trim46, Trim52, Trim56, Trim9, Trpc5, Trpm2, Try5, Tsc22d1, Tsga10, Tshz2, Tspan31, Tspan32,
Tspan33, Ttc19, Ttc23, Ttc6, Ttl, Ttyh3, Tub, Tuba3b, Tubb2a, Tubb5, Tubgcp4, Txndc11, Tyk2, Tyw3, Ubash3b, Ube4b, Ublcp1, Ubxn6, Ubxn7, Uchl1, Ucp1, Ucp2, Ugt2b36, Uimc1, Upf1,
Upf3b, Uqcc2, Ush1g, Usp33, Usp34, Usp4, Usp40, Usp6nl, Utp3, Vamp3, Vamp7, Vangl1, Vasp, Vat1l, Vdac2, Vezf1, Vipas39, Vldlr, Vmac, Vmn1r13, Vmn1r167, Vmn1r170, Vmn1r174, Vmn1r181, Vmn1r193,
Vmn1r202, Vmn1r236, Vmn1r29, Vmn1r30, Vmn1r43, Vmn1r5, Vmn1r66, Vmn1r73, Vmn1r78, Vmn1r88, Vmn1r89, Vmn1r95, Vmn2r107, Vmn2r116, Vmn2r117, Vmn2r30, Vmn2r61, Vmn2r65, Vmn2r80, Vmo1, Vps13a, Vps26b, Vps4a, Vps50, Vsig1,
Vsig2, Vta1, Vtcn1, Washc1, Washc3, Wbp1, Wbp2nl, Wdfy1, Wdr82, Wdr93, Wfdc1, Wfdc21, Wfdc8, Wipf1, Wmp, Wnt1, Wnt8a, Wsb2, Wwp1, Xaf1, Xpo1, Xrn2, Yeats4, Yipf5, Yrdc,
Ythdf3, Ywhab, Zap70, Zbed3, Zbtb11, Zbtb25, Zbtb26, Zbtb7a, Zbtb7c, Zc2hc1b, Zc2hc1c, Zc3h12a, Zc3h12b, Zc3h12c, Zcchc24, Zcchc3, Zdhhc15, Zfc3h1, Zfp1008, Zfp110, Zfp111, Zfp13, Zfp207, Zfp267, Zfp28,
Zfp282, Zfp35, Zfp382, Zfp385a, Zfp410, Zfp449, Zfp511, Zfp574, Zfp599, Zfp619, Zfp623, Zfp629, Zfp710, Zfp764, Zfp809, Zfp846, Zfp87, Zfp873, Zfp934, Zfp935, Zfp936, Zfyve27, Zgpat, Zkscan4, Zmiz1,
Zscan10, Zscan25, Zscan5b, Zswim7
